Gene set: Fructose metabolism
Species: Homo sapiens
Database: Harmonizome dataset Reactome Pathways 2024
Link: https://reactome.org/PathwayBrowser/#/R-HSA-5652084
Set type: pathway
Association: protein-pathway associations from curated pathways
Measurement: association by literature curation

Genes (7):
GLYCTK, TKFC, SORD, ALDOB, ALDH1A1, AKR1B1, KHK
